phosphatase activity
Homo sapiens, Harmonizome dataset GO Molecular Function Annotations 2023

Catalysis of the hydrolysis of phosphoric monoesters, releasing inorganic phosphate. (Gene Ontology, GO_0016791)

Link: http://amigo.geneontology.org/amigo/term/GO:0016791
Set type: molecular function
Association: gene-molecular function associations from curated gene annotations
Measurement: association by literature curation

Genes (84):
- ACP1 (acid phosphatase 1)
- ACP2 (acid phosphatase 2, lysosomal)
- ACP3 (acid phosphatase 3)
- ACP4 (acid phosphatase 4)
- ACP5 (acid phosphatase 5, tartrate resistant)
- ACP6 (acid phosphatase 6, lysophosphatidic)
- ALPG (alkaline phosphatase, germ cell)
- ALPI (alkaline phosphatase, intestinal)
- ALPL (alkaline phosphatase, biomineralization associated)
- ALPP (alkaline phosphatase, placental)
- APTX (aprataxin)
- ATP1A2 (ATPase Na+/K+ transporting subunit alpha 2)
- BPNT2 (3'(2'), 5'-bisphosphate nucleotidase 2)
- CILP (cartilage intermediate layer protein)
- CILP2 (cartilage intermediate layer protein 2)
- DCPH1 (damage control phosphatase 1)
- DUSP10 (dual specificity phosphatase 10)
- DUSP11 (dual specificity phosphatase 11)
- DUSP12 (dual specificity phosphatase 12)
- DUSP13B (dual specificity phosphatase 13B)
- DUSP15 (dual specificity phosphatase 15)
- DUSP16 (dual specificity phosphatase 16)
- DUSP18 (dual specificity phosphatase 18)
- DUSP23 (dual specificity phosphatase 23)
- DUSP28 (dual specificity phosphatase 28)
- DUSP3 (dual specificity phosphatase 3)
- DUSP4 (dual specificity phosphatase 4)
- DUSP5 (dual specificity phosphatase 5)
- DUSP8 (dual specificity phosphatase 8)
- ENOPH1 (enolase-phosphatase 1)
- ENPP1 (ectonucleotide pyrophosphatase/phosphodiesterase 1)
- EPHX2 (epoxide hydrolase 2)
- FRA10AC1 (FRA10A associated CGG repeat 1)
- HDDC2 (HD domain containing 2)
- HDHD2 (haloacid dehalogenase like hydrolase domain containing 2)
- INPP5K (inositol polyphosphate-5-phosphatase K)
- LHPP (phospholysine phosphohistidine inorganic pyrophosphate phosphatase)
- LPIN1 (lipin 1)
- LPIN2 (lipin 2)
- LPIN3 (lipin 3)
- MINPP1 (multiple inositol-polyphosphate phosphatase 1)
- NANP (N-acetylneuraminic acid phosphatase)
- NOCT (nocturnin)
- NT5C (5', 3'-nucleotidase, cytosolic)
- NT5E (5'-nucleotidase ecto)
- NT5M (5',3'-nucleotidase, mitochondrial)
- OCRL (OCRL inositol polyphosphate-5-phosphatase)
- PDXP (pyridoxal phosphatase)
- PGAM5 (PGAM family member 5, mitochondrial serine/threonine protein phosphatase)
- PGPEP1 (pyroglutamyl-peptidase I)
- PHOSPHO1 (phosphoethanolamine/phosphocholine phosphatase 1)
- PHOSPHO2 (phosphatase, orphan 2)
- PLPP1 (phospholipid phosphatase 1)
- PLPP2 (phospholipid phosphatase 2)
- PLPP3 (phospholipid phosphatase 3)
- PLPP4 (phospholipid phosphatase 4)
- PLPP5 (phospholipid phosphatase 5)
- PLPP6 (phospholipid phosphatase 6)
- PLPPR1 (phospholipid phosphatase related 1)
- PLPPR2 (phospholipid phosphatase related 2)
- PLPPR3 (phospholipid phosphatase related 3)
- PLPPR4 (phospholipid phosphatase related 4)
- PLPPR5 (phospholipid phosphatase related 5)
- PNKP (polynucleotide kinase 3'-phosphatase)
- POLG (DNA polymerase gamma, catalytic subunit)
- PON1 (paraoxonase 1)
- PPP1CA (protein phosphatase 1 catalytic subunit alpha)
- PPP1CB (protein phosphatase 1 catalytic subunit beta)
- PPP1CC (protein phosphatase 1 catalytic subunit gamma)
- PPP5C (protein phosphatase 5 catalytic subunit)
- PRUNE1 (prune exopolyphosphatase 1)
- PSPH (phosphoserine phosphatase)
- PTPMT1 (protein tyrosine phosphatase mitochondrial 1)
- PTPN22 (protein tyrosine phosphatase non-receptor type 22)
- PTPRJ (protein tyrosine phosphatase receptor type J)
- PTPRM (protein tyrosine phosphatase receptor type M)
- PTPRO (protein tyrosine phosphatase receptor type O)
- PUDP (pseudouridine 5'-phosphatase)
- PXYLP1 (2-phosphoxylose phosphatase 1)
- RNGTT (RNA guanylyltransferase and 5'-phosphatase)
- SACM1L (SAC1 like phosphatidylinositide phosphatase)
- SBF1 (SET binding factor 1)
- SGPP1 (sphingosine-1-phosphate phosphatase 1)
- SGPP2 (sphingosine-1-phosphate phosphatase 2)
